# NR1I3 (nuclear receptor subfamily 1 group I member 3)

Organism: Homo sapiens
Source: ChEA3, Enrichr query co-occurrence library
Content: the 300 genes that most often appear with the factor in gene lists submitted for enrichment analysis

Co-occurring genes (297):
ADH7, FMO4, TINAGL1, VSIG2, PTP4A3, CYP21A2, FBF1, NR1I2, DLEC1, BHLHE40, NR1H4, APOA2, HMGCS2, PDPK1, SLC2A2, EGR1, PCK1, G6PC1, PPARA, ESR1, NCOA3, FABP1, DIDO1, SOAT2, APOA1,
SLC27A2, PSMA7, ALDOB, SLC10A1, MFSD2A, ATF3, CXCL10, RGS16, AGXT, IGFBP2, ACOX2, FOS, C3, SGK3, HNF4A, CYP1A2, VNN1, MT-TP, DDR2, HPD, MAT1A, SERPINA6, ALDH1A1, APOA4, EPHX2,
CDKN1A, PPIAP10, SLC22A1, GNMT, CYP2E1, CYP8B1, FANCA, FMO5, HAL, SERPINF2, POLR2D, PON1, DDC, GSTA3, PIGR, ABCG5, HAO2, CXXC1, FBP1, ETNK2, FGA, TAT, PKLR, SBDS, GDF15,
ABCC3, ACOT4, ANGPTL4, APOB, BHMT, COLEC11, PCDHB16, MME, EPHX1, RGN, ABCC2, PLG, SERPINC1, TTR, SLC47A1, EHHADH, FMO3, HOOK2, AURKB, CREB3L3, FGG, PIPOX, NR4A1, UPB1, AOX1,
G0S2, PDK4, ACSL1, CPNE1, CCND1, CYP27A1, HSD11B1, CD36, APOC2, HSD17B2, ABCG8, PPARG, SLC27A5, IGFBP1, MLXIPL, KNG1, KMO, F5, AFM, PAH, FASN, UGT1A1, PROC, RORC, ASS1,
PRNP, AKR1D1, SARDH, SLC38A3, AQP7, SGK1, ASGR1, MAOB, ITIH4, MBL2, ACSM3, FADS1, THRSP, LIPC, LBP, MAP4K5, ACSM5, FMO1, HGFAC, CMBL, JUNB, SORD, FTCD, LEAP2, ACOT12,
DPAGT1, GYS2, RDH16, IRS1, INMT, CEBPA, SLC37A4, NR0B2, MYC, CYP17A1, IGFALS, SLC22A7, ETNPPL, FGB, KRT18, GLYAT, BBOX1, ALDH1L1, NQO1, LAMB3, GSTM1, SLC2A5, CYP1A1, INHBE, PAEP,
CYP7A1, FOXA3, FZR1, OTC, SERPINB8, CFH, SLC1A2, C8G, UPP2, HECA, MAFB, TTPA, ITIH1, CTDSP2, SLC30A10, LCN2, JUN, LPL, DCXR, BDH1, FETUB, SULT1C4, GADD45B, PCP4L1, C8B,
AMBP, PROZ, ESRRG, F2, AZGP1, DPYS, F13B, AKR1B1, ITIH3, NAT8, PLPPR3, ANPEP, IGF1, SREBF1, LRG1, KHK, CIDEC, C9, FKBP5, MGLL, CSTB, REEP6, PPP1R3C, ID1, MELTF,
ABCB4, HSD17B6, NR1D1, PPARGC1A, GCH1, ITM2C, CAT, TOMM40L, IRF6, GC, GJB2, CELSR1, APCS, ITIH2, ATF5, FADS2, SLC40A1, SLC6A12, ABCC6, FGL1, HMOX1, NT5E, HAAO, FN1, SGPP2,
STAT1, MASP2, GADD45A, DMGDH, CP, APOA5, AADAC, TXNIP, APOE, NGEF, GREM2, TDO2, NNMT, EPAS1, HGD, GLDC, RAPGEF4, EFNA1, ALPL, GJB1, EGFR, DUSP12, DGAT2, DDIT4, HOOK1,
HPX, CEBPB, TMT1B, C1QTNF1, ENPEP, ELOVL6, PPP1R3B, APOM, PTGS2, ALDH1B1, C8A, PROX1, ABCG2, PKN1, IRF7, F10, SERPINA7, S100A8, KLKB1, HYAL1, GPD1, C2
